Organism: Homo sapiens
Source: Human Phenotype Ontology gene annotations

Genes with this phenotype in their diseases (19):
- GTF2I (general transcription factor IIi): Williams syndrome (ORPHA:904, occasional)
- METTL27 (methyltransferase like 27): Williams syndrome (ORPHA:904, occasional)
- GTF2IRD2 (GTF2I repeat domain containing 2): Williams syndrome (ORPHA:904, occasional)
- NCF1 (neutrophil cytosolic factor 1): Williams syndrome (ORPHA:904, occasional)
- BUD23 (BUD23 rRNA methyltransferase and ribosome maturation factor): Williams syndrome (ORPHA:904, occasional)
- RFC2 (replication factor C subunit 2): Williams syndrome (ORPHA:904, occasional)
- ELN (elastin): Williams syndrome (ORPHA:904, occasional)
- CLIP2 (CAP-Gly domain containing linker protein 2): Williams syndrome (ORPHA:904, occasional)
- DNAJC30 (DnaJ heat shock protein family (Hsp40) member C30): Williams syndrome (ORPHA:904, occasional)
- LIMK1 (LIM domain kinase 1): Williams syndrome (ORPHA:904, occasional)
- TBL2 (transducin beta like 2): Williams syndrome (ORPHA:904, occasional)
- BAZ1B (bromodomain adjacent to zinc finger domain 1B): Williams syndrome (ORPHA:904, occasional)
- GTF2IRD1 (GTF2I repeat domain containing 1): Williams syndrome (ORPHA:904, occasional)
- VPS37D (VPS37D subunit of ESCRT-I): Williams syndrome (ORPHA:904, occasional)
- STX1A (syntaxin 1A): Williams syndrome (ORPHA:904, occasional)
- EIF4H (eukaryotic translation initiation factor 4H): Williams syndrome (ORPHA:904, occasional)
- CTNS (cystinosin, lysosomal cystine transporter): Infantile nephropathic cystinosis (ORPHA:411629, very frequent)
- TMEM270 (transmembrane protein 270): Williams syndrome (ORPHA:904, occasional)
- FKBP6 (FKBP prolyl isomerase family member 6 (inactive)): Williams syndrome (ORPHA:904, occasional)

Further genes annotated to more specific terms (38):
GBE1, PUS3, IFT54, CLCNKB, ACP5, CPT2, CLCN5, IFT122, WDR19, FOXC2, MUC1, SLC37A4, SLC12A3, SLC30A9, NDUFAF6, BSND, FAN1, PTPRO, BTNL2, REN, ALMS1, FOXP3, ANTXR1, SLC7A7, BCS1L,
MMUT, UMOD, DPH1, DPH2, NPHP4, CEP83, NPHP3, IFT140, INVS, NPHP1, PKHD1, HLA-DRB1, MRPL3

Phenotype: Abnormal tubulointerstitial morphology
An abnormality that involves the tubules and interstitial tissue of the kidney.
Identifier: HP:0001969
Synonyms: Tubulointerstitial abnormality
Parent terms: is a Abnormal renal tubule morphology; is a Abnormal renal interstitial morphology
Child terms with annotated genes: Tubulointerstitial nephritis (25); Tubulointerstitial fibrosis (14)
